zymogen activation
Caenorhabditis elegans, Gene Ontology annotations

The proteolytic processing of an inactive enzyme to an active form.

Identifier: GO:0031638
Synonyms: zymogen activation by proteolytic cleavage
Parent terms: is a protein processing
Aspect: biological process
Evidence codes: IDA direct assay; IMP mutant phenotype

Genes annotated directly (2):
- kpc-1 (Furin-like protease kpc-1): involved in, IMP (has input kpc-1) PMID:26974341
- mig-17 (Metalloprotease mig-17): involved in, IMP PMID:17491590; IDA PMID:18637819
